Organism: Xenopus laevis
Source: Alliance of Genome Resources disease annotations
Evidence codes: IEA electronic annotation

Associated genes (2):
- dlx5.S (distal-less homeobox 5 S homeolog): implicated via orthology, IEA based on DLX5 (Hsa)
- dlx5.L (distal-less homeobox 5 L homeolog): implicated via orthology, IEA based on DLX5 (Hsa)

Disease: split hand-foot malformation 1 with sensorineural hearing loss
A split-hand/foot malformation characterized by split-hand/foot malformation and sensorineural hearing impairment that has material basis in homozygous mutation in the DLX5 gene on chromosome 7q21.
Identifier: DOID:0090024
Synonyms: congenital deafness and split hands and feet; congenital deafness with split hands and feet; SHFM1D; split-hand/foot malformation 1 with sensorineural hearing loss, autosomal recessive
Parent terms: is a autosomal recessive disease; is a split hand-foot malformation; is a sensorineural hearing loss; is a Congenital Foot Deformities; is a Congenital Hand Deformities
